Organism: Mus musculus
Source: miEAA, TransmiR Transcription factors precursor

microRNAs (220):
mmu-let-7f-2, mmu-mir-101b, mmu-mir-101c, mmu-mir-103-1, mmu-mir-103-2, mmu-mir-106b, mmu-mir-1191b, mmu-mir-1198, mmu-mir-12185, mmu-mir-12188, mmu-mir-12191, mmu-mir-12192, mmu-mir-12196, mmu-mir-12201, mmu-mir-12202, mmu-mir-128-1, mmu-mir-1291, mmu-mir-1306, mmu-mir-130b, mmu-mir-141, mmu-mir-142a, mmu-mir-142b, mmu-mir-144, mmu-mir-146b, mmu-mir-148b,
mmu-mir-15b, mmu-mir-16-2, mmu-mir-17, mmu-mir-185, mmu-mir-1894, mmu-mir-1898, mmu-mir-18a, mmu-mir-1930, mmu-mir-1931, mmu-mir-1933, mmu-mir-1938, mmu-mir-1945, mmu-mir-1946b, mmu-mir-1947, mmu-mir-1951, mmu-mir-1955, mmu-mir-1956, mmu-mir-1958, mmu-mir-1964, mmu-mir-1967, mmu-mir-1970b, mmu-mir-1982, mmu-mir-19a, mmu-mir-19b-1, mmu-mir-200c,
mmu-mir-20a, mmu-mir-22, mmu-mir-25, mmu-mir-26b, mmu-mir-301a, mmu-mir-301b, mmu-mir-3060, mmu-mir-3061, mmu-mir-3064, mmu-mir-3068, mmu-mir-3069, mmu-mir-3076, mmu-mir-3077, mmu-mir-3079, mmu-mir-3086, mmu-mir-3091, mmu-mir-3098, mmu-mir-30c-1, mmu-mir-30e, mmu-mir-3101, mmu-mir-3113, mmu-mir-32, mmu-mir-339, mmu-mir-343, mmu-mir-3473d,
mmu-mir-3473e, mmu-mir-3473f, mmu-mir-3535, mmu-mir-3569, mmu-mir-3572, mmu-mir-3618, mmu-mir-3620, mmu-mir-3971, mmu-mir-451a, mmu-mir-466q, mmu-mir-486a, mmu-mir-497b, mmu-mir-5098, mmu-mir-5100, mmu-mir-5107, mmu-mir-5113, mmu-mir-5114, mmu-mir-5120, mmu-mir-5123, mmu-mir-5125, mmu-mir-5129, mmu-mir-5130, mmu-mir-5133, mmu-mir-5134, mmu-mir-5615-1,
mmu-mir-5617, mmu-mir-5620, mmu-mir-5621, mmu-mir-5622, mmu-mir-6236, mmu-mir-6345, mmu-mir-6347, mmu-mir-6371, mmu-mir-6374, mmu-mir-6409, mmu-mir-6418, mmu-mir-664, mmu-mir-6769b, mmu-mir-677, mmu-mir-686, mmu-mir-6902, mmu-mir-6903, mmu-mir-6905, mmu-mir-6910, mmu-mir-6913, mmu-mir-6921, mmu-mir-6922, mmu-mir-6924, mmu-mir-6926, mmu-mir-6927,
mmu-mir-6928, mmu-mir-6931, mmu-mir-6935, mmu-mir-6936, mmu-mir-6943, mmu-mir-6946, mmu-mir-6952, mmu-mir-6955, mmu-mir-6960, mmu-mir-6961, mmu-mir-6965, mmu-mir-6967-1, mmu-mir-6967-2, mmu-mir-697, mmu-mir-6970, mmu-mir-6971, mmu-mir-6976, mmu-mir-6979, mmu-mir-698, mmu-mir-6987, mmu-mir-6988, mmu-mir-6989, mmu-mir-6990, mmu-mir-6992, mmu-mir-6993,
mmu-mir-6997, mmu-mir-7002, mmu-mir-7006, mmu-mir-7012, mmu-mir-7017, mmu-mir-7020, mmu-mir-7021, mmu-mir-7023, mmu-mir-7027, mmu-mir-7029, mmu-mir-7036a, mmu-mir-7036b, mmu-mir-7037, mmu-mir-7038, mmu-mir-7042, mmu-mir-7046, mmu-mir-7052, mmu-mir-7053, mmu-mir-7054, mmu-mir-7059, mmu-mir-706, mmu-mir-7060, mmu-mir-7063, mmu-mir-7065, mmu-mir-7067,
mmu-mir-7069, mmu-mir-707, mmu-mir-7073, mmu-mir-7079, mmu-mir-7080, mmu-mir-7082, mmu-mir-7084, mmu-mir-7086, mmu-mir-7089, mmu-mir-709, mmu-mir-7091, mmu-mir-7115, mmu-mir-7116, mmu-mir-7118, mmu-mir-713, mmu-mir-719, mmu-mir-7227, mmu-mir-7235, mmu-mir-7237, mmu-mir-761, mmu-mir-7648, mmu-mir-7650, mmu-mir-7651, mmu-mir-7653, mmu-mir-7655,
mmu-mir-7665, mmu-mir-7666, mmu-mir-7667, mmu-mir-7668, mmu-mir-7669, mmu-mir-7671, mmu-mir-7687, mmu-mir-7a-1, mmu-mir-7b, mmu-mir-8096, mmu-mir-8105, mmu-mir-8111, mmu-mir-8114, mmu-mir-8119, mmu-mir-872, mmu-mir-92a-1, mmu-mir-93, mmu-mir-935, mmu-mir-9769, mmu-mir-98

microRNA set: Chd2
